# autosomal recessive limb-girdle muscular dystrophy type 2N

Organism: Saccharomyces cerevisiae S288C
Source: Alliance of Genome Resources disease annotations
Evidence codes: IEA electronic annotation

An autosomal recessive limb-girdle muscular dystrophy that has material basis in homozygous or compound heterozygous mutation in the POMT2 gene on chromosome 14q24.3.

Associated genes (3):
- PMT2 (dolichyl-phosphate-mannose-protein mannosyltransferase PMT2): implicated via orthology, IEA based on POMT2 (Hsa)
- PMT3 (dolichyl-phosphate-mannose-protein mannosyltransferase PMT3): implicated via orthology, IEA based on POMT2 (Hsa)
- PMT6 (dolichyl-phosphate-mannose-protein mannosyltransferase PMT6): implicated via orthology, IEA based on POMT2 (Hsa)

Identifier: DOID:0110298
Synonyms: LGMD2N; LGMDR14; limb-girdle muscular dystrophy, autosomal recessive 14; limb-girdle muscular dystrophy-dystroglycanopathy, POMT2-related; limb-girdle muscular dystrophy-dystroglycanopathy, type C2; limb-girdle muscular dystrophy, type 2N
Parent terms: is a autosomal recessive limb-girdle muscular dystrophy
